Gene set: PMC10363146-41598 2023 38681 MOESM1 ESM.pdf-510-MAP3K5 MAP3K5
Species: Homo sapiens
Database: Enrichr library Rummagene kinases
Study: PMC10363146
Set type: gene sets mined from supplementary tables of open-access papers
Resource: https://rummagene.com/

Genes (41):
ANTXR1, ATRNL1, CBR3, CCDC80, CDC37L1, CEACAM1, CEACAM5, CEACAM6, CEACAM7, DCUN1D5, DENND10, DENND10P1, EARS2, GSN, H3C13, H3C14, H3C15, H3C2, HOXB2, IER5, LASP1, MYH15, NF1, PID1, PJA1,
PSG1, PSG3, PSG4, PSG6, PSG7, PSG8, PSG9, RAI1, RUMY1, RUMY2, RUMY3, RUMY4, TBC1D31, TOR1AIP2, XRRA1, ZBTB2
